GOBP_PROCESS_UTILIZING_AUTOPHAGIC_MECHANISM
Homo sapiens, MSigDB 2026.2.Hs, GO biological process

process utilizing autophagic mechanism

Exact source: GO:0061919

Members (553):
PIP4K2B, USP13, MVB12A, ATG4D, RAB3GAP1, SLC25A5, FOXO3, CPTP, CSNK2A1, EPG5, GPR137B, LRRK2, HMGB1, STK11, SNRNP70, AFG2B, RUBCNL, RAB33B, ATP6V1G1, RRAGD, ENDOG, OPTN, TP53INP1, WDR81, RBX1,
PRKD1, CHMP4B, ARSB, PARK7, TOMM7, VTA1, ATG2A, CCPG1, SPART, GFAP, VTI1B, VDAC1, LACRT, KLHL3, FTL, TAB2, HDAC10, PGAM5, DAPK2, TRIM8, PIK3CA, INHBA, CAPN1, CHMP6, ATP6V0A2,
PIKFYVE, UBQLN4, RNF152, TEX264, NOD1, UFL1, TRIM32, CHMP2B, TBC1D14, LEP, NPRL3, ZNF418, SLC25A4, SMCR8, ATP6V0E1, ATP6V0E2, CUL1, VCP, FOXK1, OGT, FKBP8, MAP3K7, RUFY4, KLHL22, SNAP47,
NBR1, BCL2L1, VPS35, FBXL2, SIRT2, RMC1, ADRB2, HK2, ZNRF1, PLK3, HSPB1, ATP6V1G2, IRGQ, TSG101, ATP6V1B2, CREG1, DELE1, TLR9, SREBF1, RRAGB, ABL2, CHMP1A, SNF8, ELAPOR1, MID2,
IRGM, VTI1A, ADCY10, EIF4G2, SPATA33, EGFR, ERFE, SVIP, GATA4, ULK3, CALCOCO2, PLK2, NIPSNAP1, ACBD5, PLAA, MFSD8, ANXA7, ATP6V1D, CHMP1B, PIM2, DDB1, AMBRA1, PIP4K2A, TBK1, ATG12,
SPTLC1, MTDH, DNM1L, VPS11, USP10, RAB5A, YOD1, TIMM23, ATP2A2, TRIM23, CUL4B, ATG9B, RHEB, PJVK, MTMR8, RAB39A, UBQLN1, UBAC2, HPSE, FZD5, PLEKHM1, KDR, ATG3, CASP3, LYPLA1,
RUBCN, PRKAA2, HSPB8, FUNDC1, ATP5IF1, PARL, EIF2S1, EXOC8, FBXO7, RAB24, IKBKG, VPS13D, EMC6, TRIM17, HSP90AA1, VPS37D, MAPK8, CHMP5, KEAP1, CLN3, TBC1D5, SETD2, VHL, STX17, SH3BP4,
SNX4, PHB2, SNX30, TRIM25, ABL1, STAM, ZKSCAN3, ULK1, RAB2A, IFNB1, ZFYVE1, ATG14, SLC35D3, MARK2, PIK3C2A, HSPA8, SNX32, CERS1, RETREG2, ITGB4, TRIM65, BOK, CDK5R1, GAPDH, ATP6V0D2,
VPS26B, DAPK1, TPCN1, HUWE1, SQSTM1, VPS4B, TFEB, PIK3C3, ZC3H12A, FEZ1, SMURF1, CHEK2, RETREG3, SKP1, BAD, VPS13C, UFM1, WIPI1, ATM, GPR137, TECPR1, ATG10, SESN1, PSAP, PRKAA1,
NUPR1, ACER2, DNAJC16, OSBPL7, LRBA, VPS41, NCOA4, PEX2, ATG2B, CDK5, UBR4, IL4, MTOR, ATG13, CISD1, ATG9A, SYT11, FYCO1, GAA, UBA5, SIRT1, TICAM1, ATP13A2, RAB2B, RAB43,
VPS18, ATP6V1H, RNF5, PRKACA, GABARAP, ATP6V0B, VPS13A, VPS37A, IFI16, MCL1, RNF213, MAPT, MAGEA6, ATP6V1C2, IFT20, CALM1, GSK3A, KDM4A, ZDHHC19, VPS51, STAT3, CDC37, CUL4A, SEC62, ATG7,
SNX18, DAPL1, CCNY, CDKN2A, ARFIP2, WIPI2, TPT1P8, AUP1, TRIM13, FBXO2, ROCK1, XBP1, PDZD8, TPCN2, CLU, VPS33A, VAMP7, DDIT3, CAMKK2, BECN2, HTRA2, MTCL1, MLST8, PEX5, GOLGA2,
STING1, BAG3, AKT1, RAB1B, RPTOR, CISD2, TMEM59, PIK3CB, TP53INP2, CTTN, DAPK3, MFN2, PLEKHF1, SNX6, TRIM21, TPT1, CHMP4BP1, WASHC1, HAX1, USP30, ATP6V0C, BMF, SNX7, RAB1A, VPS37C,
STAM2, S100A9, WDR41, MUL1, WAC, AP4M1, TBC1D25, NAT8B, BNIP3L, BNIP3, BCL2, CSNK2A2, SPG11, UBQLN2, VPS28, ATG4B, RAB7A, IL10RA, NRBF2, MTMR3, TRIM22, NIPSNAP3A, FOXO1, PACS2, TRAPPC4,
FEZ2, RTN3, CTSA, HGS, PIK3R2, SLC7A5, SCOC, RAB23, ARL8B, CRYBA1, LGALS8, SCARB2, MAP1LC3B, PPTC7, VPS36, SPATA18, DEPTOR, TSC1, ITPR1, RB1CC1, PIP4K2C, ATG5, RAB39B, TRIM5, TRIM27,
LRSAM1, EXOC1, GABARAPL3, SNX14, TRIB3, QSOX1, CAPNS1, MTMR9, RPGR, NIPSNAP3B, S100A8, RNF31, TMEM74, RALB, ELAVL1, DRD2, FLCN, EP300, PRKN, ATP6V0A4, TBC1D12, NEDD4, VPS16, ARMC3, TAB3,
DCN, ATP6V0D1, ZNRF2, SRC, SEC22B, ABI2, ATP6V1A, EXOC7, MEFV, NOD2, VPS26A, ATG4C, DHRSX, SH3GLB1, ZFYVE26, SNAP29, PDCD6IP, IFT88, STK38L, VPS25, LAMP2, RAB37, EXOC4, STBD1, EPM2A,
DAP, SPTLC2, TCIRG1, HDAC6, GABARAPL2, SNCA, GNAI3, CHMP2A, CLEC16A, TMEM41B, MTMR14, PHF23, ORMDL3, MET, SESN2, CDK5RAP3, IFNG, STX12, FBXL4, MOAP1, ATG16L1, DEPP1, UBE2A, VPS4A, WDR45B,
CTSK, DCAF12, RRAGC, DRAM1, HGF, TMEM39A, CHMP3, TOM1, EEF1A2, TREM2, SESN3, GABARAPL1, DNM2, ATF6, TSC2, RETREG1, PIK3R4, C19orf12, ARHGAP26, DEPDC5, FBXW7, GBA1, RIMOC1, DRAM2, CHMP4A,
HTT, ATP6V0A1, UBXN6, ULK2, SREBF2, WNK1, ATP6V1E1, VMP1, USP33, MAP1LC3B2, MAGEA3, VAMP8, CHMP7, EEF1A1, IL10, EI24, BECN1, RAB3GAP2, CHMP4C, WDR45, ATG101, MTCL3, MAP1LC3A, KAT8, DDRGK1,
UVRAG, PTPN22, GSK3B, UCHL1, NHSL2, RAB8A, ATP6V1B1, KAT5, TRAF6, VPS37B, LAMP3, ATG4A, STX4, STUB1, PINK1, MAP1LC3C, MTCL2, SNX5, FOXK2, SCFD1, RAB19, RRAGA, WDFY3, VPS39, GPSM1,
BCAS3, NIPSNAP2, NPC1, LEPR, CDK16, PSMD14, UFC1, RAB1C, MTM1, MAP1S, FTH1, TSPO, WDR24, YKT6, ERN1, C9orf72, TP53, EIF4G1, USP20, ATP6V1C1, EIF2AK1, FUNDC2, MAPK15, RAB33A, MAP2K1,
ATP6V1E2, USP36, MIR199A1
